N-(2-aminophenyl)benzamide
Homo sapiens, DSigDB

Evidence: PubChem bioassay activity

Targets (5):
- HDAC3 (histone deacetylase 3)
- NFKB1 (nuclear factor kappa B subunit 1)
- NR0B1 (nuclear receptor subfamily 0 group B member 1)
- RELA (RELA proto-oncogene, NF-kB subunit)
- TDP1 (tyrosyl-DNA phosphodiesterase 1): Potency 18.3564 uM; Potency 20.5962 uM
